uridine kinase activity
Gallus gallus, Gene Ontology annotations

Catalysis of the reaction: ATP + uridine = ADP + UMP.

Identifier: GO:0004849
Synonyms: uridine phosphokinase activity
Parent terms: is a nucleoside kinase activity
Aspect: molecular function
Evidence codes: IBA biological aspect of ancestor; IEA electronic annotation

Genes annotated directly: enables, IEA; IBA (4):
LOC776992 UCK1 UCK2 UCKL1
